Organism: Macaca mulatta
Source: Gene Ontology annotations
Aspect: biological process
Evidence codes: IBA biological aspect of ancestor; IEA electronic annotation

Genes annotated directly (1):
- ERCC3 (ERCC excision repair 3, TFIIH core complex helicase subunit): involved in, IBA; IEA

Genes annotated directly: involved in, IEA (4):
- DLX3 (distal-less homeobox 3)
- USH2A (usherin)
- ERCC2 (ERCC excision repair 2, TFIIH core complex helicase subunit)
- RHBDF2 (rhomboid 5 homolog 2)

Further genes annotated to more specific terms (13):
CLRN2, GRXCR1, JAG2, KCNQ1, MYO3B, MYO6, PAFAH1B1, PLS1, SLC4A7, SOD1, TMEM132E, TPRN, WHRN

GO term: hair cell differentiation
The process in which a relatively unspecialized cell acquires specialized features of a hair cell.
Identifier: GO:0035315
Parent terms: is a epidermal cell differentiation; is a neuron differentiation
Child terms with annotated genes: inner ear auditory receptor cell differentiation (11); neuromast hair cell differentiation (1); vestibular receptor cell differentiation (2)
